Disease: galactokinase deficiency
Species: Homo sapiens
Database: Rat Genome Database disease ontology annotations
Description: A galactosemia that involves an accumulation of galactose and galactitol secondary to the decreased conversion of galactose to galactose-1-phosphate by galactokinase.
Identifier: DOID:14695
Synonyms: deficiency of galactokinase; GALAC2; galactokinase deficiencies; galactokinase deficiency disease; galactokinase deficiency diseases; galactokinase deficiency with cataracts
Parent terms: is a galactosemia
Evidence codes: IAGP association of genotype and phenotype

Genes annotated directly (2):
- GALK1 (galactokinase 1): IAGP from ClinVar; IAGP from OMIM; IAGP from ClinVar PMID:10521295; 13 more
- NR3C1 (nuclear receptor subfamily 3 group C member 1): IAGP from ClinVar PMID:25741868
